Organism: Mus musculus
Source: Alliance of Genome Resources disease annotations
Evidence codes: IEA electronic annotation

Associated genes (1):
- Edem3 (ER degradation enhancer, mannosidase alpha-like 3): implicated via orthology, IEA based on EDEM3 (Hsa)

Disease: congenital disorder of glycosylation type IIv
A congenital disorder of glycosylation type II that is characterized by neurodevelopmental delay and variable facial dysmorphisms and that has material basis in homozygous or compound heterozygous mutation in the EDEM3 gene on chromosome 1q25.
Identifier: DOID:0051050
Synonyms: CDG2V; congenital disorder of glycosylation, type 2V; EDEM3-RELATED DISORDER
Parent terms: is a congenital disorder of glycosylation type II; is a autosomal recessive disease
